MLXIP (MLX interacting protein)
Homo sapiens, ChIP-Atlas target genes

Method: ChIP-seq peaks within 1 kb of the transcription start site, averaged over public experiments; at most 1,000 genes are listed

Genes ranked by mean peak score (1000):
ARRDC4, TXNIP, PGK1, DENR, ERCC6L2, KLF11, MTRNR2L2, PRDX1, BTBD10, RNF187, ASXL1, MTRNR2L8, TIPIN, CDK12, RPS11, ANKFY1, ARF3, RPL12, LRSAM1, QRICH1, STXBP4, COX11, RCCD1, KLF10, MAP2K2,
PPP4R3B, COQ8A, PTPN4, UHRF2, ZFX, RPL10A, WDR73, NPAS4, TMEM97, LUC7L2, MARCHF7, SLC25A11, RNF167, PBLD, HNRNPH3, TAS1R1, NOL9, TMEM209, CDC5L, ZBED11, STYXL1, NOP14, GRK4, TUBGCP5, XKR7,
AKAP11, IREB2, LAMP1, CHAF1A, PDHB, PRRC2C, COPB2, IQSEC3, EIF5, MATR3, PUF60, PREPL, CAMKMT, TAF6, CNPY4, RGPD2, RGPD1, SLC60A2, COQ9, CIAPIN1, CELSR3, RPS19, SLC15A4, ZZZ3, NCOA4,
POLDIP3, SKA3, MRPL57, MAPK14, NCAPG, MAD1L1, GET4, SMIM10L1, PRH1-TAS2R14, SCAMP5, SIL1, NAA35, TIGD1, SUPT5H, EIF4E2, ETFA, PSMD5, DRC4, NAA38, CYB5D1, HTR5A, STK4, ECHS1, AKAP10, SMG5,
POLR2J3, RPL27A, KCNAB2, TTC23, LRRC28, ZNF84, CAND1, SLC25A13, MRPS15, XPC, LSM3, SLC25A10, FSIP1, AMDHD2, SRCAP, LOC730183, MBTPS2, MRM3, GLOD4, DIAPH1, CCNC, NOL11, L1CAM, ILF3, CCT8,
GAPDH, MRPL34, TMEM38A, SMIM7, TMEM18, UBE2Q1, DARS1, NDUFA11, HSF4, RIMOC1, SRSF10, ATF2, CDK4, SLC25A36, WDR74, DBR1, SCRT1, AKAP1, MRPL3, TAOK1, RPS6, EIF4H, EIF4A3, PRPF6, HEXA,
CCDC107, RBM15, P4HA1, LONP1, CATSPERD, FAM227B, DTWD1, SEC62, LTV1, SLC25A4, ERGIC2, HERC1, SUGP1, MAU2, MRPS7, GGA3, RPS28, NDUFA7, POP7, MCOLN1, RANBP3, RPL17-C18orf32, RPL17, JOSD2, RAB37,
CUL3, GLRA1, ATF7-NPFF, ATF7, SH3PXD2A, LRP6, BAX, B3GAT3, STRIP1, CLCN7, VMAC, EFHC1, RAD9A, SPNS1, NCOA2, RFC5, CPLX2, ZNF286A, TRAPPC2, OFD1, SIRT4, INO80D, MMS22L, RICTOR, MYO9B,
HAUS8, MTRNR2L9, ZKSCAN2, HSPA9, NISCH, NME1-NME2, NME1, H4C12, TATDN1, NDUFB9, HNRNPUL1, KIAA1191, MRPL39, MRPL45, MICOS10-NBL1, MICOS10, IKZF5, ACADSB, G0S2, BAIAP2, UBAP2L, LTAP1, USP47, EPHA10, UTP11,
EEF1A1, ETF1, UQCC4, CDCA7, IBA57, TIMM10B, ARFIP2, AP5Z1, CTXN2, PCIF1, ATP6V0D1, TMCO1, WASHC2C, GPBP1, ASH2L, WDR27, C6orf120, DNMT1, DNAJC27, GPATCH3, PPP1R3C, RBM28, ANKRD12, NR1D1, GTF3C5,
PARK7, ANGPTL8, RPL7A, MED22, BANP, GMPPA, REXO4, EHD1, PDPR, TADA3, ARPC4-TTLL3, ARPC4, S100A2, PHF5A, ACO2, VGF, MTCH2, SNRPB, AP3S2, ICMT, PNPLA8, G6PC3, RPS15, CFAP70, C18orf63,
TMEM181, SIPA1L1, HSBP1, ZCCHC14, ATF3, TMEM116, ERP29, KAT6A, VDAC3, LIN7C, NEURL2, CTSA, ZBTB40, SAXO1, RRAGA, ZNF346, OGA, MAP2K3, FBXW4, DHDDS, HNRNPH1, TLK2, COASY, SNAP25, PURA,
POR, SLC7A11, ZBTB38, ZNF219, TGOLN2, OPA3, BLOC1S6, SEPTIN7, PEX3, ADAT2, SEC22C, NKTR, HPF1, GTF3C6, ASPH, MSANTD3, ZNF3, SPDL1, NDUFS7, EPC1, CCNT1, PMVK, IQCH, HOXC13, AAGAB,
HMGCL, KRI1, SNX5, MGME1, SPAG16, KAT5, BHLHE40, MLST8, INKA2, DDX20, TEAD1, RPL37, FAM76A, NAPA, HM13, RIOK2, EEF1AKMT4-ECE2, EEF1AKMT4, ALG3, VPS33A, SNAP29, PI4KA, NSFL1C, HSPBAP1, MRPL44,
NFYC, WASF1, CDC40, ZFP91, LPXN, VMP1, PTRH2, NMRAL1, HMOX2, AVPI1, FUS, STK40, ODAD1, ZNF292, TRIP4, GTF3C3, C6orf89, GTF2H2C, RBM26, CRTC1, TFB1M, SRP19, RRP1B, PTPRN, HSF2BP,
SCAF11, GABARAPL1, ANKRD40, TCTA, STX16, RHOA, SLC39A3, MAP1LC3B2, IFT38, RFESD, BMS1, PSMD9, HPD, AGA, RBX1, ATP6V1G1, TRAPPC2L, GALNS, CSRNP1, GTF2H2C_2, ANK1, SLC35A4, HMGN2, APBB3, HEMK2,
LAMTOR1, TOP3A, SMCR8, TSPAN10, TAB3, NPLOC4, HES1, DCTN2, TANK, PXMP2, POLE, PIK3R3, PCNP, NANP, OSTC, CAPN7, DDX50, PLEKHG4, CELF1, NRBF2, SLC35E2B, PLD3, C19orf47, ODC1, SLC35E2A,
THAP1, LATS2, TSNAX, PIKFYVE, UBE2D3, BRIX1, SRRT, CHGB, SMIM12, URGCP, CAPN2, ASMTL, SMARCA4, MRPL21, IGHMBP2, TACC1, SCAMP3, MTMR14, STOML2, ZNF8, BARHL1, MC1R, THUMPD3, UBA52, PTGR2,
WASHC2A, GTF2H2, TARDBP, PRKDC, MCM4, RPS6KA4, USPL1, SDE2, MRPL58, HMGB1, ZBTB2, UQCRH, SYNRG, LRRC41, CCDC77, CARM1, SEC14L1, MRPS23, GTPBP6, RPS7, H4C3, DNAJB2, IST1, SMARCE1, NUP188,
MTHFR, DOLK, CLCN6, RAB7A, ACAD9, USP36, EIF4G1, STAT3, RPL27, SFXN2, RPL29, NKIRAS1, ARL3, HIF1A, DPP9, NIBAN2, EIF2D, DRG2, NR1H3, ACP2, RPUSD4, SIRAL1, NSMAF, KIFC1, ACYP2,
SLC24A1, INTS14, RAD23A, PIP4P1, DOHH, TMEM101, WDR6, TOR1A, NR6A1, DNAJC11, ZC3H4, C1orf74, MYEF2, TTLL12, MPC2, DCAF6, ABHD2, PPP1R3B, SCAND1, CDIP1, ZBTB45, KCNMA1, OSGEP, APEX1, HUS1,
HPS5, GTF2H1, SCRT2, PAIP1, SRRM3, SNU13, LY6K, CCDC86, RAB33B, PMS2, NFX1, AIMP2, ABCA3, GDI2, CHURC1-FNTB, CHURC1, PDRG1, NOL8, MAPK8IP2, CENPP, PEX39, GTF2IRD2B, GRWD1, NIFK, MAP3K7CL,
SYTL2, DCP1A, EGLN2, SLC12A5, NPM1, LARP1, PC, ANKRD17, SLC9B1, MRPS18C, HELQ, CYBC1, CPPED1, C12orf57, HERC4, SELENOH, PLEKHM3, HES3, GM2A, APOL2, SLC25A33, ESYT2, ERLIN2, MED23, DNAJA3,
DYNC2I2, RMDN1, TENT4A, NDUFS3, KBTBD4, STAG1, SEH1L, RC3H2, HASPIN, SPG21, CDC20, NR1D2, THAP5, PGP, DNAJB9, ABCF1, AURKAIP1, ZNF414, SF3B1, H4C15, H4C14, RPS3A, KHDRBS1, STX4, SST,
RAN, GID8, DIDO1, KIN, ATP5F1C, NUF2, MAP4K1, EIF3K, CTCF, POLR3E, GZF1, CEP350, NDUFAF1, ZNF547, TRAPPC2B, RBBP6, POLR2J, NPPB, LHFPL5, GAA, RRAGC, HS3ST2, VPS26A, RITA1, DDX54,
TM2D3, TENT5A, RNF220, ZCCHC24, SENP6, POLG, IPO4, COMMD4, USP28, SMG7, SDHAF2, RPL31, CPSF7, KDM4C, SERF2, PAPSS1, ANKRD13C, SPRTN, MRTO4, EXOC8, EMC1, SMC1B, RPL32, RIBC2, SLX1B,
SLX1A, BOLA2B, BOLA2, RNASEH1, NAMPT, CENPB, CDC25B, SRRM1, STAT1, ELL, EIF3D, TBC1D17, DDX19A, CALD1, AKT1S1, SEC63, SMDT1, SLC25A32, DDHD2, DCAF13, CXXC1, MAPK6, CCDC88A, RMND1, DCPH1,
ZNF410, PTPN23, PLA2G6, ATP6V0B, ULK4, PPP1R18, ZNF420, MVB12A, TPT1, TATDN3, NSL1, MRPL27, FAM135A, EME1, ANKRD1, ZCCHC7, CLK1, ZNF668, UBR3, RPL5, EIF4B, DNTTIP2, TTC32, H2AC19, H2AC18,
PTGES3, NDUFC2-KCTD14, NDUFC2, MRPL48, CYTH1, CHAMP1, WASHC4, TXNDC15, SLC25A45, SAR1B, HIBCH, SMARCAL1, PFKFB3, UTP18, MBTD1, TSR3, RELCH, PIGN, NDST2, GNPTG, ANAPC4, HERPUD1, DIS3L, CDKN2B, MAN2C1,
MAFF, GRB2, CHSY1, RASA4B, PTPN1, PLD6, BZW1, NOLC1, RAD50, ZFP30, SPOP, SDHB, THAP7, SSBP2, SLC35B4, SEZ6, CLUH, ATG16L1, UQCRQ, GDF9, PSMD8, H1-4, MTF2, PPM1A, NECAP2,
AMOTL2, RNASEK, PPP4R3A, PICALM, HHIPL1, CCDC85C, TZMP1, MAK16, KDM1B, DBP, WDR77, SNX8, NBN, HSP90AA1, CUTA, ATP5PB, BIRC6, ATIC, TCERG1, PKD1, SLC45A4, GPX1, BOLA2-SMG1P6, SLBP, RBM15B,
PPIB, GFPT1, SVOP, RSL1D1, MYDGF, MINDY2, ZCWPW1, MEPCE, TMUB2, PGRMC2, SF3A3, RPL26, NUDT7, B4GALT7, PTPMT1, ZBTB4, POLR2A, TMEM222, SPRYD4, SLC12A2, PPP1R8, PHF1, AFF4, YTHDF1, RNF126,
CACUL1, IMP3, CDC25C, MRPL40, HIRA, OSMR, ZER1, YARS1, S100PBP, POLR2M, KCTD5, TOP3B, PPP1R12A, PKD1L2, TVP23B, PHF12, RANBP2, GCFC2, COX5A, UQCC6, NR4A1, CYCS, BBS1, NPTN, CREBRF,
NEU1, AKIRIN1, AHCTF1, GTF2I, SLC33A1, PRIM2, C5orf24, ATP5MC1, PPP1R11, POC1A, DDI2, ASPSCR1, TMEM198, SGTA, IFRD1, DDX46, CHPF, RPL23A, LMO7, HIRIP3, TRPM7, SLC2A4, FNIP1, ATXN7L2, MRPL55,
KDM2A, ZCCHC3, OGDHL, DUSP1, SIRT1, FMC1-LUC7L2, FMC1, RPL23, PPP1R3E, KATNA1, HELLS, SYNGR4, NEBL, MCU, IDUA, CHUK, CCDC92B, TMEM242, TEF, SRSF7, TPD52L2, RBPJ, RAD54L2, CHRNB2, DOT1L,
ETS1, PPP1R15B, ISG20, SLC35A5, RPTOR, RCC1, LOC100289561, ATG3, SNAP47, MFSD8, JMJD4, ABHD18, POLR3H, NOC4L, MARCHF6, DDX51, CCDC97, SH2D7, LSM14A, INTS13, GPN1, FGFR1OP2, CCDC121, TTC33, OSER1,
JRKL, HDAC2, CCDC82, WDR36, USP54, ZNF850, HEXIM2, TAF4, NUP214, FBXL17, BCAS3, NTSR2, ZNF280D, ATP6V0C, EEF2K, PCNA, EXOSC10, TARS1, TGFBR2, INTS9, HMBOX1, GDAP1L1, RORC, DNAJC16, PNN,
MED10, MCRIP1, DIABLO, TEFM, PSMF1, PRMT5, NADK2, MRPS11, MRPL46, MPHOSPH10, MCEE, SNRPE, SLC3A2, SMAD3, SLF2, RAD52, GRN, SLC7A6OS, SEZ6L2, PRMT7, ASPHD1, SLC39A9, PGBD4, FBXO46, ERH,
EMC7, SUGP2, SHPRH, ARMC6, CDT1, ANGPTL2, SRPRB, HDGF, ARSG, TCF25, GOLGA5, MAP1LC3B, KHK, FXYD2, FBXO31, TSLIG3C, BAHCC1, USP21, MYH7B, MARCHF4, GSS, UCHL5, SYN1, SMNDC1, RO60,
PSMC3, LSM14B, PAIP2, CYC1, HAPSTR1, NDUFAF5, MTIF2, KLF4, ESF1, ATAD3A, ALG1, RMI1, HNRNPK, STXBP3, FZR1, DNAJC6, CEP63, ANAPC13, RTL10, GNB1L, CLP1, CAST, PDCD6, KIF22, GRM1
